Transcription factor: NFAT5 (nuclear factor of activated T cells 5)
Species: Homo sapiens
Database: ChEA3 tissue library, hematopoietic
Content: genes co-expressed with the factor in samples of this tissue

Co-expressed genes (300):
RP11-536C10.14 RNF19BPY ZNF840P KIAA0586 FMO5 RP11-437B10.1 BLOC1S6 NDP AP000769.1 RP5-1051D14.2 VN1R51P IRF5P1 AP002530.2 TUBB3P2 RP5-1004I9.2 RP11-157L3.3 RP11-536C10.5 RP11-102M11.1 RP11-132E11.3 ACCSL TUBBP11 MRPS18AP1 RP11-362B23.1 RP11-59E19.3 YRDCP3
OR6X1 ZFYVE16 RP11-79C6.1 RP11-745H7.1 FTHL17 PRAMEF2 RP3-455E7.1 OR51H1 OR7A1P RP13-644M16.1 RP11-219H23.2 CH17-248H7.3 SPATA31F1 CTB-47B8.4 RPL13AP17 CTD-2200P10.3 RP11-69L16.6 MT1P1 CFAP144P2 AL138479.3 ATP5MGP5 RP11-449D8.3 RP11-989E6.11 SDCBP2P1 ABRA
RP11-441G8.1 KRT8P30 IGLVI-68 RP11-14I2.2 OR5D14 CTD-2195M15.1 HTR6 RP5-1108M17.5 PFN1P6 TSPYL6 RP11-321E2.13 DCAF13P2 SH3PXD2A RP11-944L7.6 GCSHP4 KRT27 ZYG11AP1 RPL23AP90 URAHP RP11-811I15.1 RP11-111F16.2 FOXB2 PAICSP3 MCIDAS ABCD1P2
FUT9 DDX50P1 C1orf94 PCDH11Y TAS2R30 OFD1P1Y TMEM201 SPRR1A HNRNPA3P6 CNBD1 AWAT2 SCAND2P FMN2 RP5-1174J21.1 KRASP1 PDZD7 RPL36AP51 SULT1C5P MS4A13 RANP7 RP11-77K12.1 KLK10 RP11-616L12.4 CRTC1 AC008264.4
ARL2BPP3 PDYN AC073621.2 CYCSP1 LHPP CT47A12 AIG1P1 TRNAU1AP CDKL2 HAVCR1 CNN2P3 PSMC1P2 KIAA1328 ST3GAL6 LASP1NB MTRNR2L11 CCNYL3 SLC35F1 MTRNR2L6 OR5AP1P EPYC EFCAB9 SOD2 CSPG4P4Y PIANP
RP5-1052M9.1 WDR62 CSPG4P3Y ALG1L15P RP11-669B18.1 FAM241A GPT2 CFAP53P1 REL CBLN2 SF3A3P1 VTI1BP1 AC108938.5 NWD2 BNC2 TMEM45A RP11-760D2.7 FUT5 RP11-713C19.2 PLEKHS1 TBC1D8B RPL5P20 RBM25 PDE10A TMEM51
DISP2 RP11-74M13.4 ZYG11A RP11-687F6.4 RP11-777B9.5 MTRNR2L10 SLC6A6P1 RP11-392O18.2 MORC4 KRT8P4 RP11-490P13.2 MAPK4 SNRPGP15 SFT2D2 C5AR2 RP11-790J24.2 AC124914.3 NEDD4 TSPY10 ASTN2 RPL3P11 RP11-325K19.2 STARD6 ZC2HC1B SMG1
ATXN3 PPP3CB CH17-5A7.1 RP11-67P15.1 RP11-311B14.1 RP11-1082I11.2 MTRNR2L8 COL9A1 CTC-571O20.1 FSIP2 CATSPER2 GABRB1 RAD51C KPNA5 SFXN3 MTND1P36 ATP9B TBP KIF23 IQCF1 RP11-174O3.3 STEAP2 OR7D2 SP8 SCGB2B2
PIKFYVE GABRB2 ARMH4 PCDHB18P DEFB109A LPAR6 TIGD1 COL19A1 RP11-340E6.1 LL22NC03-23C6.12 MTRNR2L12 DDX6 XRN1 RP11-267M23.6 RPL15P1 RP4-775C13.1 RANBP2 GDF5 MTCYBP8 AFAP1L1 TTC39B PEX26 PRRC2C KCTD18 LRRIQ1
MTRNR2L1 ZNF543 SRRM4 RNF215 RP11-289A15.1 AC005014.5 SNAP29 DMXL1 COX4I2 MGP RPL36AP40 RP11-321E2.7 MAGI2 MTND5P29 UTRN ANGPTL5 SPINK7 RP11-229P13.2 LINC00328-2P ARHGEF38 ECHDC2 CCDC78 AKR1C4 TRPM8 RP11-1166P10.1
RP5-947P14.2 RAB4B GJA6P RPL23AP83 AMFR RP11-809N8.5 CWH43 CDK12 ABRAXAS1 RP11-22B10.3 DRC9 TUT4 AC000041.8 AC138969.4 SCD5 AFMID HELB TRBV13 RGPD3 CFAP99 RP11-410C4.1 GHR OPRM1 FAXC NIPSNAP1
RPAP2 MTND2P28 SULT1B1 DRC4 PCDHGB1 RP11-293A21.2 DNAH5 SCEL CFLAR RP13-93L13.1 GOLGA2P3Y COL28A1 RASSF9 STARD8 HDAC9 PCDHB12 SCAI RP11-296C13.1 RP11-241I20.5 FAM47E-STBD1 MUC6 FAAP24 TSPY8 RPS8P10 RP5-1100E15.4
